Organism: Xenopus laevis
Source: Gene Ontology annotations
Aspect: biological process
Evidence codes: IEA electronic annotation

Genes annotated directly (1):
- adrb1.L (adrenoceptor beta 1 L homeolog): acts upstream of or within, IEA

GO term: positive regulation of heart contraction
Any process that activates or increases the frequency, rate or extent of heart contraction.
Identifier: GO:0045823
Synonyms: positive regulation of cardiac contraction; up regulation of heart contraction; up-regulation of heart contraction; upregulation of heart contraction
Parent terms: is a regulation of heart contraction; is a positive regulation of blood circulation
Regulates: positively regulates heart contraction
